# STAT3 19079543 ChIP-ChIP MESCs Mouse

Organism: Mus musculus
Source: Enrichr library ChEA 2022
Set type: target genes near binding peaks of a transcription factor in ChIP experiments
Resource: https://maayanlab.cloud/chea3/

Genes (672):
Zfp57, Ppm1f, Apbb2, Arih1, Wnk2, Sulf2, Adarb2, Man1a2, Sall3, Ehd1, Phf19, Pdzk1, Pax1, Fgf12, Irf1, Sirt5, Gad1, Elmo2, Wnt6, Gbx1, Slc30a7, Rasef, Slc4a3, Lrrc28, Rce1,
Alox12, Apobec2, Cbx4, Gdf10, Acox1, Extl1, Ifi211, Arl4c, Apoh, Slc27a2, Arl6ip6, Stambp, Gpr35, Vps28, Tnfsf9, Pank1, Ccl3, Kcnj6, Prrt3, Rtn4ip1, Errfi1, Tomm7, Zfp36, Olig2, Col12a1,
Itgb4, Pigw, Gypc, Brsk2, Ythdf1, Fbxo15, Hoxc8, Slc39a11, Mafb, Tyrobp, Hps3, Foxd2, Mycbp, Dpf3, Krcc1, Nrp2, Plekha7, Gata2, Pde6g, Psmb8, Tpm4, Mrps5, Adora1, Clpp, Slc14a2,
Pcolce, Hoxd9, Dll3, Atf3, Stat3, Psmd7, Msh6, Ccdc70, Mbd3, Hoxd10, Ptprm, Fut4, Abca13, Pcdhgb6, Jph2, Foxl2, Sdk2, Rarg, Slco2b1, Rora, Scp2, Pfkm, Icam1, Nos1ap, Ptpru,
B3gat1, Syncrip, Emx1, Fkbp8, Krt31, Hand2, Plekhf1, Adm2, Ywhah, Lhx1, Nln, Arid5b, Myd88, Cadps2, Ptpn1, Pus1, Cables1, Ncdn, Tnfsf11, Sftpd, Myoz3, Sox21, Frs3, Nol11, Brwd1,
Klc4, Wnt2b, Wac, Stat1, Fos, Psmc4, Gas7, Emb, Fastkd1, Npffr2, Nrtn, Polq, Vax1, Adrb2, Gtf2a2, Rac2, Pim1, Slc10a4, Tnnt1, Npas3, Depdc1b, Pknox2, Foxl1, Slc30a5, Nfil3,
Ptbp1, Map3k4, Mogat2, Kremen2, Nup153, Rax, Plcd3, Hoxb9, Brd2, Prss27, Onecut2, Tmem86a, Mcrs1, Mkx, Snrpb2, Fbxo7, Scn4a, Xylt2, Rgs5, Spag5, Ss18l1, Sema4f, Xpo7, Ncoa6, Prickle1,
Cripto, Upk3b, Nfatc1, Dhrs3, Cox7a2, Ccdc80, Bag1, Ntn4, Slc14a1, Rnasel, Onecut1, Rpusd2, Il6st, Stat2, Pdgfb, Alg14, Hoxa11, Anp32b, Pkn2, Fev, Pip5k1c, Gria2, Mxd3, Tmem134, Noxa1,
Tmem63c, Bcas1, Rps6kb2, Lhx9, Lrrc46, Slc7a4, Gstcd, Hoxc6, Ywhaz, Pcdhga10, Rrm2b, Coil, Kcnb1, Odc1, Wt1, Pax5, Hs3st3b1, Grik4, Wsb2, Plekhg3, Rpusd4, Wif1, Rusc1, Lhx2, Slc26a8,
Ttc4, Tom1l1, Steap1, Galnt7, Hirip3, Gnb5, Rilp, Lyzl1, Tcf25, Gckr, Mier2, Scly, Igf2bp3, Prodh, Nt5dc2, Man1b1, Postn, Vwc2, Fbxo39, Atp2b2, Syn1, Ldlr, Ash2l, Ube2r2, Enc1,
Axl, Tmub1, Herpud1, Rbbp6, Shc4, Cacna1f, Foxd1, Ier5l, Runx3, Ormdl3, Tchhl1, Rybp, Sfrp1, Tead1, Hoxa3, Fdps, Sec61a1, Egr2, Ripk1, Dab2ip, Rabep2, Prox1, Has2, Mef2d, Cyb5r3,
Gata6, Helz, Nme1, Mllt6, Hoxd13, Nsmce1, Mras, Gdnf, Wdr72, Nasp, Lrrc2, Htra1, Lhx8, Hmx1, Drc5, Lbx1, Fancc, Me3, Prkce, Pax7, Ddhd1, Stk40, Xpo6, Vps11, Nr4a2,
Dym, Mutyh, Eef1g, Dusp26, Serpinf2, Pcdhb16, Slc7a5, Chrdl2, Baz2b, Foxb2, Unc5b, Asrgl1, Tacc2, Wnt7b, Osbpl1a, Dennd2c, Itga3, Ssbp4, Aldh3b1, Ddx59, Kcnk9, Cmtm7, Cables2, Jam2, Mcoln2,
Gtpbp6, Nfu1, Pou3f2, Rab32, Thoc7, Thpo, Pip5kl1, Pitx2, Snrpa, Shc1, Tcf7, Pitx1, Slc39a5, Fdx1, Xkr4, Txnl1, Irf2, Ubl7, Mycn, Nkx2-5, Suclg2, Rnd3, Hoxa7, Cpne5, Frat2,
Cdk2ap2, Foxd4, Stx6, Cyp1b1, Tradd, Id1, Clcn7, Ppm1b, Syn3, Hoxb8, Chka, Ift20, Ocm, Ulk1, Sgk2, Atp6v1e2, Ccni, Pllp, Smarcd2, Tomm22, Cdc42ep2, Nfkbie, Smarca1, Stc1, Lap3,
Lrp6, Pcdhgb5, Ndufa5, Kazald1, Nkx1-2, Cpn2, Lsm14b, Cacna2d3, Smug1, Kirrel1, Cuedc2, Dmrt2, Rtn2, Nr2f1, Nkx2-2, Lpp, Rest, Ephx1, Fga, Hook2, Rb1cc1, Khdrbs3, Glb1, Elof1, Nrbf2,
Rpl3l, Hadha, Frem1, Lep, C1rl, Tbk1, Hoxb13, Ly6h, Pcdh10, Hoxa10, Grm8, Slc41a2, Drc4, Pou4f2, Duoxa1, Epgn, Slc12a4, Nsg1, Bid, Scn8a, Gata3, Tmprss6, Prkar1b, Dlgap2, Fbn2,
Gas2l1, Coq7, Cpa1, Arv1, Dcst1, Frzb, Pou4f3, Sec14l2, Hspa2, B3gnt7, Rpl7l1, Polg2, Txnrd1, Recql5, Glis3, Atoh8, Hoxb6, Mcm2, Ptp4a1, Csdc2, Six2, Pfkfb4, Gab2, Coro2a, Tmem54,
Sall4, Eppk1, Msx1, Bsn, Zbtb24, Pax9, Ikzf1, Slc32a1, Tmem25, Sub1, Dido1, Gnas, Adm, Ipo9, Ankrd24, Ceacam18, Hmgb4, Lsm4, Pax6, Hoxb4, Rbm3, Stambpl1, Acvr1, Gtf3c3, Styk1,
Tspan32, Srxn1, Zic5, Ndst1, Tmed1, Asxl1, Enam, Tmem44, Timeless, Zfp36l1, Pcdhga12, Cpn1, Nudt12, Sh2b3, Cdkn2c, Lgi1, Ralbp1, Zfand3, Suox, Epha7, Gtf2f1, Prr14, Sgcb, Muc1, Ecel1,
Cfd, Gns, Hivep3, Mks1, Prss23, Aacs, Rnf166, Barx1, Mpv17, Socs3, Yipf7, Ctsz, Foxc2, Ptf1a, Ablim1, Upf1, Ghrh, Atp11a, Il16, Sox15, Ldlrap1, Nacc1, Osr1, Tbx2, Tpp2,
Helb, Zfyve19, Ppp1r15b, Senp8, Bace1, Csrp2, Ube2m, Ebf1, Lad1, Pnkd, Adipor2, Pcdh1, Slc6a2, Pramel13, Mcl1, Dnajc11, Eomes, Opn5, Laptm4b, Fbf1, Lhx5, Ncoa2, Tmem132e, Gipc3, Lef1,
Cbln1, Stau1, Rab5a, Rpl24, Slc29a2, Scnm1, Tpd52l1, Smad2, Pcsk9, Zic1, Cdk7, Emx2, Oprl1, Hoxc12, Ldb1, Ndufa10, Otos, Trib3, Col8a2, Fezf2, Arhgap24, Unc119, Krtap13-1, Smap1, Fras1,
Rnf125, Tmem177, Lynx1, Scg2, Cnnm4, Dlx5, Stk3, Pdcd7, Spsb1, Armc2, Prdm1, Gfra4, Kif22, Slc6a13, Cox6a2, Ergic3, Six3, Ifitm2, Pdgfra, P2ry12, Flot1, Glo1, Ing1, Sp8, G0s2,
Nr2f2, Kcnj2, Isl2, Atg10, Akap8, Lrrk1, Slc30a1, Nploc4, Col4a3, Mcf2, Robo4, Ebf2, Zbtb7c, Slc34a3, Tpst2, Eif4enif1, Rbbp5, Wdfy3, Golph3, Lmx1b, Tmem39b, Nde1, Ndst2, Nmral1, Rps24,
Gnb2, Mllt3, Fosl2, Trak1, Osr2, Ndufb7, Sema4d, Necap2, Fgfr1, Gabra1, Eea1, Mfap1a, Taf1c, Dpp6, Foxa2, Selenbp1, Col27a1, Dnajc18, Nkx2-3, Itgal, Ryr2, Nras, Usp30, Pld1, Hspa4l,
Snf8, Strn, Myo1g, Maea, Sfrp5, Figla, Fabp1, Dhrs13, Hoxc13, Nr5a1, Spats1, Tpt1, Lypd2, Bdkrb2, Pak4, Secisbp2, Fbxl18, Sim1, Espl1, Kcnk2, Sstr3, Pigl

Study: PMID:19079543
